# orotidine-5'-phosphate decarboxylase activity

Organism: Homo sapiens
Source: Gene Ontology annotations
Aspect: molecular function
Evidence codes: IBA biological aspect of ancestor; IDA direct assay; IEA electronic annotation

Catalysis of the reaction: H+ + orotidine 5'-phosphate = CO2 + UMP.

Genes annotated directly (1):
- UMPS (uridine monophosphate synthetase): enables, IDA PMID:11730338; IDA PMID:18184586; IDA PMID:6893554; IDA PMID:9042911; 2 more

Identifier: GO:0004590
Parent terms: is a carboxy-lyase activity
